Organism: Homo sapiens
Source: Harmonizome dataset Pathway Commons Protein-Protein Interactions
Set type: interacting protein
Association: protein-protein associations from low-throughput or high-throughput protein-protein interaction data
Measurement: association by data aggregation

Genes (181):
PIK3CD, AKT3, IGHG3, BCR, FGFR1, FGF20, FGF23, IQGAP1, PRKACB, KLB, PTPN11, NOS3, FGF3, ROCK1, PFN1, BMX, PXN, TJP1, CSF2RB, ATR, BRK1, VAV2, IGKV4-1, FGF2, PTPN6,
FGFR2, SHB, CBL, TIMP3, CD80, SHC1, IGHG1, HSP90AA1, PLCG1, IGHG4, TRIM24, FGF5, CSNK1D, GRB2, BTK, CTNNB1, STAT1, CD247, FGFR3, PDCD6, PTPN2, GRAP2, PLXNA1, BAIAP2, ITGB1,
ANXA5, EPN1, PIK3C2A, PIK3CA, NPM1, FLT1, COL18A1, VAV1, IGLC6, FGFR1OP2, FES, PKM, TXK, YES1, ZMYM2, VEGFC, NCKAP1, FGF22, SYNGAP1, ITGB3, CRK, CD86, KL, RHOC, FYN,
FGF7, FBXO25, SH2D2A, FGF18, LCK, VEGFA, FCGR2A, FGF9, ROCK2, P2RY2, ITGA1, DNM2, ABI2, PTPRJ, CD3G, WASF2, ACP1, CD28, TEC, GAB2, AKT2, AIMP2, CEP43, BTRC, NRP1,
ITGAV, MYO1C, PIK3R1, CAV1, MYO18A, MYOF, ARF1, CUX1, SHC2, MAPK14, RHOA, PDGFRB, ABI1, WASF1, RASA1, VTN, VEGFD, CPSF6, AXL, WASF3, LAT, FGF8, CNTRL, FGF4, FCGR3A,
GAB1, IGLC1, FGF19, HSPG2, GNAQ, LCP2, VAV3, FGF6, IGLC2, SYK, UBC, IGHG2, FRS2, PIK3R3, PDPK1, FGFR4, FGF16, PLCG2, GRB10, CDC42, PRKACG, PIK3C2B, PRKACA, GREM1, CUL1,
IGKV1-5, MET, NCK1, ITK, PIK3R2, PTK2, PAK2, PIK3C3, PIK3CG, IGLC3, PTK2B, CYFIP2, FCGR1A, SRC, LRRFIP1, FGF10, FLT4, SOS1, MAPK11, FBXW11, LAT2, AKT1, RHOB, IGKC, BCAR1,
FGF1, GNA11, RAC1, CDH5, PIK3CB, FGF17

Gene set: KDR
kinase insert domain receptor. Vascular endothelial growth factor (VEGF) is a major growth factor for endothelial cells. This gene encodes one of the two receptors of the VEGF. This receptor, known as kinase insert domain receptor, is a type III receptor tyrosine kinase. It functions as the main mediator of VEGF-induced endothelial proliferation, survival, migration, tubular morphogenesis and sprouting. The signalling and trafficking of this receptor are regulated by multiple factors, including Rab GTPase, P2Y purine nucleotide receptor, integrin alphaVbeta3, T-cell protein tyrosine phosphatase, etc.. Mutations of this gene are implicated in infantile capillary hemangiomas. [provided by RefSeq, May 2009] (NCBI Entrez Gene Database, 3791)
Link: http://www.ncbi.nlm.nih.gov/gene/3791
